# ribonucleoprotein granule

Organism: Danio rerio
Source: Gene Ontology annotations
Aspect: cellular component
Evidence codes: IBA biological aspect of ancestor; ISS sequence or structural similarity

A non-membranous macromolecular complex containing proteins and translationally silenced mRNAs. RNA granules contain proteins that control the localization, stability, and translation of their RNA cargo. Different types of RNA granules (RGs) exist, depending on the cell type and cellular conditions.

Genes annotated directly (2):
- tdrd7a (tudor domain containing 7 a): located in, ISS
- tdrd7b (tudor domain containing 7 b): located in, ISS

Genes annotated directly: is active in, IBA (5):
fastkd2, fastkd3, fastkd4, fastk, fastkd1

Further genes annotated to more specific terms (187):
u2af2a, inppl1b, casc3, lsm14ab, fam76b, igf2bp2b, helz, henmt1, zc3h12ab, srsf9, nufip2, dhx36, nanos3, prpf6, msl1a, cpsf6, arglu1a, pias2, sart3, abitram, zc3h12aa, atoh8, vrk1, thoc5, cnot7,
uspl1, rmi2, igf2bp2a, si:dkey-17o15.2, mov10a, piwil1, cnot1, sumo1, wt1b, eif4a3, nudt21, rc3h1b, sf3b1, tgs1, larp1, tnrc6c1, hnrnpub, rc3h2, mov10b.2, dkc1, hmbox1b, ppp1r8a, larp4aa, sf3a1, patl2,
tdrd5, zgc:103482, atxn2l, ogg1, cbll1, setd1ba, ddx4, dnd1, pnn, arglu1b, cwc22, piwil2, pspc1, zar1, lsg1, pnrc2, apex1, tdrd6a, wtap, pum1, mcrip1, ajuba, ddx3xa, psme4a, rbpms2a,
rbm8a, exd1, cdc5l, ddx6, dis3l2, wrap53, ylpm1, igf2bp1, maml3, prpf18, lsm3, wtip, cnot3a, stau2, maml1, ddx46, psme4b, rbm4.1, samd4a, ago1, larp4b, crnkl1, rnps1, toe1, snrpg,
scnm1, lsm6, trim71, fto, srsf1a, srsf10a, eif4e2, fxr1, tut1, btbd2b, srsf3b, inppl1a, thoc6, eif4e2rs1, srsf1b, g3bp2b, lin28aa, thoc7, sfpq, rchy1, hmbox1a, zc3h14, eif3ba, sarnp, stau1,
mettl3, ago3a, spop, tdrd15, pabpc1a, lin28ab, magoh, edc3, smu1a, mov10b.1, tial1, cnot2, eif4e1b, znf830, rnf34b, poldip3, shfl, smn1, ythdf2, eif4enif1, ccnl1b, dcps, smndc1, alkbh5, igf2bp3,
srp54, cnot9, pan2, lsm14aa, ago2, coil, eif4ea, pias1a, slu7, edc4, cdk12, tdrd9, msl1b, pias1b, chtopa, pan3, cdk13, ybx1, smu1b, ascc3, ago3b, ddx61, csde1, ddx3xb, patl1,
upf1, tdrd1, prpf31, g3bp1, nxf1b, ak6, rock1, rbpms, maml2, rbm15, atxn2, arl6ip4

Identifier: GO:0035770
Synonyms: mRNP granule; RNP granule
Parent terms: is a intracellular membraneless organelle; is a supramolecular complex
Child terms with annotated genes: cytoplasmic ribonucleoprotein granule (93); nuclear ribonucleoprotein granule (101)
